ZNF568 (Homo sapiens): relations recorded in curated interaction databases

ZNF568 interacts with APEX1 (BioGRID) [PMID 28986522]; ARHGAP24 (BioGRID) [PMID 36168627]; CBX3 (BioGRID) [PMID 34079125]; CBX5 (IntAct/BioGRID) [PMID 20562864]; DDX39A (BioGRID) [PMID 32393512]; ILK (IntAct/BioGRID) [PMID 23455922]; NR3C1 (BioGRID) [PMID 31182584].